Curated gene-disease associations, DisGeNET
Organism: Homo sapiens

GELEOPHYSIC DYSPLASIA 1: ADAMTSL2
GELEOPHYSIC DYSPLASIA 2: FBN1
GELEOPHYSIC DYSPLASIA 3: LTBP3
GEMSS syndrome: FBN1
GENERALIZED EPILEPSY WITH FEBRILE SEIZURES PLUS, TYPE 1: SCN1B
GENERALIZED EPILEPSY WITH FEBRILE SEIZURES PLUS, TYPE 2: SCN1A
GENERALIZED EPILEPSY WITH FEBRILE SEIZURES PLUS, TYPE 3: GABRG2
GENERALIZED EPILEPSY WITH FEBRILE SEIZURES PLUS, TYPE 9: STX1B
GHOSAL HEMATODIAPHYSEAL SYNDROME: TBXAS1
GIANT AXONAL NEUROPATHY 1: GAN
GIANT AXONAL NEUROPATHY 2, AUTOSOMAL DOMINANT: DCAF8
GIANT PIGMENTED HAIRY NEVUS: NRAS, HRAS, MC1R
GLAUCOMA 1, OPEN ANGLE, A: MYOC, CYP1B1
GLAUCOMA 1, OPEN ANGLE, F (disorder): ASB10
GLAUCOMA 1, OPEN ANGLE, O: NTF4
GLAUCOMA 3, PRIMARY CONGENITAL, A: CYP1B1, MYOC
GLAUCOMA 3, PRIMARY CONGENITAL, E: TEK
GLAUCOMA 3, PRIMARY INFANTILE, B: CYP1B1, LTBP2, TEK
GLAUCOMA, NORMAL TENSION, SUSCEPTIBILITY TO (finding): OPA1, OPTN
GLIOMA SUSCEPTIBILITY 2: PTEN
GLIOMA SUSCEPTIBILITY 3: BRCA2
GLIOMA SUSCEPTIBILITY 9: POT1
GLOBAL DEVELOPMENTAL DELAY, ABSENT OR HYPOPLASTIC CORPUS CALLOSUM, AND DYSMORPHIC FACIES: ZNF148
GLOBAL DEVELOPMENTAL DELAY, LUNG CYSTS, OVERGROWTH, AND WILMS TUMOR: DICER1
GLOMERULOPATHY WITH FIBRONECTIN DEPOSITS 2 (disorder): FN1
GLOMUVENOUS MALFORMATIONS: GLMN
GLUCOCORTICOID DEFICIENCY 4 WITH OR WITHOUT MINERALOCORTICOID DEFICIENCY: NNT
GLUT1 DEFICIENCY SYNDROME 1: SLC2A1
GLUT1 DEFICIENCY SYNDROME 1, AUTOSOMAL RECESSIVE: SLC2A1
GLUTARIC ACIDEMIA IIA: ETFA
GLUTARIC ACIDEMIA IIB: ETFB
GLUTARIC ACIDEMIA IIC: ETFDH
GLYCINE ENCEPHALOPATHY WITH NORMAL SERUM GLYCINE: SLC6A9
GLYCOGEN STORAGE DISEASE IXa1: PHKA2
GLYCOGEN STORAGE DISEASE Ic: SLC37A4
GLYCOGEN STORAGE DISEASE XV: GYG1
GLYCOSYLPHOSPHATIDYLINOSITOL BIOSYNTHESIS DEFECT 11: PIGW
GLYCOSYLPHOSPHATIDYLINOSITOL BIOSYNTHESIS DEFECT 15: GPAA1
GLYCOSYLPHOSPHATIDYLINOSITOL BIOSYNTHESIS DEFECT 16: PIGC
GLYCOSYLPHOSPHATIDYLINOSITOL BIOSYNTHESIS DEFECT 17: PIGH
